Set: 17699763-SuppTable1
Species: Homo sapiens
Database: Harmonizome dataset GeneSigDB Published Gene Signatures
Study: PMID:17699763
Link: http://genesigdb.org/genesigdb/signaturedetail.jsp?signatureId=17699763-SuppTable1
Set type: PubMedID
Association: gene-PubMedID associations by PubMedID of publication reporting gene signature
Measurement: association by data aggregation

Genes (865):
ABCA1, ABCB7, ABCC10, ABCC3, ABHD17C, ABHD18, ABHD2, ABHD6, ABI1, ACKR3, ACOT7, ACOT9, ACOX1, ACYP2, ADAM17, ADAM19, ADAMTS1, ADARB1, ADD3, ADH4, ADM, ADSS1, AFAP1, AGRN, AHNAK2,
AHR, AHSA2P, AK3, AKAP12, AMIGO2, AMY1C, ANAPC11, ANAPC15, ANAPC16, ANK3, ANKHD1-EIF4EBP3, ANKRD13C-DT, ANKRD37, ANKRD39, ANKRD9, ANO1, ANP32A, ANXA3, APCDD1, APOBEC3B, AQP3, ARAP3, ARFGAP3, ARG2, ARHGAP45,
ARHGEF18, ARHGEF7, ARID1B, ARID5B, ARLN, ARNT2, ARRDC3, ASPH, ASS1, ATG14, ATG2A, ATG3, ATP5ME, ATP6V0D2, ATP8B1, AUH, AURKAIP1, AXL, AZI2, B4GALT5, BACE1, BACE2, BACH1, BAG1, BAMBI,
BCL2L11, BCL3, BCL6, BCRP2, BDNF, BIRC3, BIRC5, BKGD, BMERB1, BNIP3, BNIP3L, BOP1, BPTF, BTBD1, BTBD3, BTF3P13, BZW1, C11orf96, C1RL, C1S, C2orf68, C3, C9orf85, CA9, CACHD1,
CACNA2D1, CALB1, CALD1, CAMKK2, CARD6, CAST, CAT, CAV1, CAV2, CBX4, CCDC80, CCDC85C, CCL20, CCNB2, CCNG1, CCNG2, CCNL2, CCNT2, CCNY, CCT2, CDH1, CDH11, CDK1, CEBPB, CEBPD,
CEMIP, CENPM, CENPU, CENPV, CENPW, CEP55, CEP57, CFAP91, CFH, CFHR1, CFI, CGA, CHAC2, CHI3L1, CHMP3, CHMP4B, CHRAC1, CHST15, CHST2, CITED2, CLDN10, CLEC2B, CLK1, CLK4, CLN8,
CMTM3, CMTM7, CNOT8, COG8, COL12A1, COL1A2, COL27A1, COL3A1, COL4A1, COL4A5, COL6A1, COMMD6, COPRS, COPZ1, COX17, CP, CPD, CPE, CPS1, CREB3L2, CREG1, CRIM1, CRIPAK, CROT, CSN2,
CTBP2, CTNNAL1, CTPS1, CTSH, CXADR, CXCL16, CXCL5, CXXC5, CYBRD1, CYGB, CYP24A1, CYP2B6, CYP4X1, D2HGDH, DAAM1, DCAF10, DCTN5, DCTPP1, DEFB106A, DELE1, DENND10, DENND4C, DERL1, DHRS13, DIAPH3,
DKC1, DKK3, DMD, DNAJB1, DNAJC4, DNAJC5, DOK1, DONSON, DPH3, DPYD, DRAM2, DTYMK, DUSP1, EBF4, EBNA1BP2, EEF1A1, EEF1AKMT3, EFEMP1, EGLN1, EGLN3, EHF, EIF2S1, EIF5, ELF3, EMP1,
ENO2, ENOSF1, ENSA, EP300, EPM2AIP1, EREG, ERMP1, ERO1A, ESYT2, ETFRF1, ETS1, ETS2, EVA1C, EZR, F2RL1, F3, FA2H, FABP5P11, FAM110C, FAM13A, FAM153A, FAM222B, FAM234A, FAT2, FBLIM1,
FBXL3, FBXO16, FBXO44, FBXO9, FERMT1, FGF13, FGF7, FGFR3, FH, FKBP1A, FLI1, FN1, FNBP1, FNDC3A, FNDC3B, FNTA, FOS, FOSL2, FOXC1, FOXN3, FST, FTH1, FTX, FUCA1, FZD10,
G3BP2, GALC, GAREM1, GART, GAS1, GATAD1, GCNT3, GDF11, GEMIN6, GINS2, GJA9, GJB2, GLIPR1, GLRX, GLRX2, GLUL, GLYR1, GMDS, GNA15, GOLGA8A, GOLGA8G, GOLGA8IP, GPATCH4, GPCPD1, GPM6B,
GPR39, GPX2, GRAMD1C, GRHL1, GTF2I, GUSB, GYS1, H19, H2AC19, H2AC6, H2BC5, HACD3, HAS3, HBP1, HECTD1, HERPUD1, HEY1, HIBADH, HK2, HLA-B, HLA-E, HLA-F, HLA-G, HMGA2, HMMR,
HNMT, HNRNPA2B1, HNRNPAB, HNRNPU, HOXB9, HP, HSD17B11, HSP90AA1, HSPA5, HSPA6, HSPE1, IDE, IFFO2, IFIT5, IFITM1, IGBP1, IGFBP1, IGFBP3, IGFBP5, IGFL1, IGSF3, IKBIP, IKBKB, IKBKG, IL1R1,
IL20RB, IL33, IL33R, IL6, IL7R, INF2, INHBA, INSR, INVS, IQSEC2, IRAK1, IRX3, ISY1, ITGA2, ITGB5, ITGB6, ITGBL1, ITM2B, JAG2, JUNB, KCNJ12, KCNK3, KDELR2, KDELR3, KDM3A,
KDM4B, KDM5B, KIF4A, KIFC3, KIZ, KLF11, KLF13, KLF5, KLF7, KLHL28, KNSTRN, KPNA2, KRAS, KRT13, KRT15, KRT23, KRT7, KRTCAP2, KSR1, LAMA3, LAMA4, LAMC2, LAMP2, LATS2, LCN2,
LEPROT, LETMD1, LIMS3, LINC00473, LITAF, LMO2, LONP2, LOX, LOXL2, LPAR3, LPAR6, LRATD1, LRG1, LRIG1, LRP4, LRP8, LRRC8A, LSM10, LTA4H, LTBP1, LUM, LXN, LY6K, LYZL4, MACF1,
MALAT1, MAOA, MAP1B, MAP3K13, MARCHF6, MARF1, MAVS, MCEE, MCF2, MCM5, ME1, MED27, MED28, MESD, MFAP5, MFSD1, MGST1, MICALL1, MICOS10, MIDN, MIR1233-2, MIR210, MIX23, MKNK2, MKRN1,
MLLT11, MMP2, MOB3A, MRPL10, MRPL19, MRPL22, MRPL42, MRPL47, MRPL48, MT1P3, MTX1, MUC1, MUC4, MUC5B, MXD3, MXI1, MYEOV, MYH9, MYSM1, MZF1, N4BP2, N4BP2L2, NAA15, NAA25, NAB2,
NABP1, NAMPT, NATD1, NAXD, NBR1, NCAM1, NCAPG, NCK1, NCKAP1, NCOA7, NDRG1, NDUFAF7, NDUFAF8, NDUFS6, NDUFS7, NEAT1, NELL2, NET1, NEURL1B, NFATC2, NFATC2IP, NFIL3, NIBAN1, NICOL1, NID2,
NISCH, NKIRAS2, NME1-NME2, NMRK1, NOP2, NOTCH2NLA, NPHP1, NPHP3, NPLOC4, NPTX1, NR4A2, NRARP, NRN1, NRP2, NUDCD2, NUDT5, NUFIP2, NXPH4, OAS1, OBSL1, OCIAD2, OGFOD1, ORAI3, OSBPL2, OTUD1,
P4HA1, P4HB, PA2G4P2, PABPC4, PAG1, PALLD, PAM, PAPSS2, PARP6, PBK, PCDHB10, PCDHB14, PCMTD1, PCSK1, PCSK6, PDCD4, PDE3A, PDE4B, PDE4D, PDE8A, PDK1, PEA15, PGK1, PGLYRP4, PGM1,
PGM2, PGM2L1, PGP, PHAX, PHB1, PHF19, PHF3, PHGDH, PHKB, PI3, PIGV, PIGW, PIK3R3, PILRA, PIR, PLAG1, PLAGL1, PLAT, PLIN2, PLOD2, PLXNB2, PMEPA1, PNN, PNP, PNPLA8,
PNRC1, PODNL1, PODXL, POLE2, POM121, POMP, PON3, POP7, POTEKP, PPARA, PRSS23, PSMA1, PSMA3, PSMA4, PSMA6, PSMB2, PSMB4, PSMC1, PSMC2, PSMC3IP, PSMD1, PSMD11, PSMD12, PSMD14, PSMD2,
PSME2, PSME3, PSPH, PTEN, PTGS2, PTP4A1, PTPRK, PTTG3P, PUF60, PUS1, QKI, RAB11A, RAB27B, RAB30, RAB31, RAB3D, RAB40B, RAB40C, RAB4A, RAB5IF, RAB9A, RABEPK, RACGAP1, RAD51C, RALGAPA2,
RALGDS, RARRES1, RB1CC1, RBL2, RBM38, RBPJ, RCOR3, RERE, RERG, REV1, RFC4, RGCC, RGL2, RHOBTB3, RHOV, RND3, RNF114, RNF125, RNF135, RNF187, ROBO1, RORA, RPA3, RPL13, RPL15,
RPL22, RPL23AP32, RPL28, RPL31, RPL37, RRAGA, RRAGD, RRM2, RXRA, RYBP, S100A8, S100A9, S100P, SACK1A, SAMD8, SATB1, SAV1, SCHIP1, SDC1, SEC16A, SEC24D, SEC31A, SELENOP, SEMA4B, SEMA6A,
SERPINB1, SERPINB3, SERPINB4, SERTAD2, SEZ6L2, SFPQ, SGPP2, SGSM2, SH3BGRL, SH3BGRL3, SH3YL1, SHC1, SHCBP1, SHMT2, SIAE, SIRAL2, SLC16A14, SLC1A1, SLC22A23, SLC24A3, SLC25A36, SLC2A10, SLC2A3, SLC33A1, SLC35E1,
SLC35F2, SLC46A3, SLC5A3, SLC6A14, SLC6A6, SLC6A8, SLC7A2, SLCO1B3, SLCO4A1, SLF1, SLPI, SMIM12, SMIM14, SNCAIP, SNHG7, SNHG8, SNN, SNORA48, SNORA70, SOCS3, SOD2, SORL1, SOX4, SPG11, SPINK13,
SPOCK1, SPP1, SPTSSA, SRGN, SRSF5, SRSF6, SSR1, ST6GALNAC2, STAG1, STAT6, STC1, STC2, STEAP4, STK17A, STRA13, STUB1, STX10, STX4, STX5, SUGT1, SYNCRIP, SYNE2, SYT12, SYT17, SYT8,
SYTL1, TACC1, TAPBP, TBL1X, TC2N, TCF4, TCFL5, TESC, TFB1M, TFPI, TFPI2, TGFBI, THBS1, TIA1, TIMMDC1, TIMP1, TIPIN, TK1, TLE5, TMC4, TMC5, TMEM245, TMEM45A, TMEM47, TMPRSS4,
TMUB2, TNFAIP2, TNFRSF10D, TNFSF10, TNPO1, TNS1, TNS4, TOMM20, TOX4, TPBG, TPM1, TPRKB, TRAPPC4, TRIB1, TRIM29, TRIM56, TRIP11, TRIP13, TRPT1, TSKU, TSPAN1, TTC28, TTC3, TTC31, TTL,
TUBA1A, TUBA1B, TUBA1C, TUBA4A, TUBA4B, TUBB2A, TUBB4B, TUBG1, TUFT1, TUG1, TUSC3, TXNIP, UBE2D2, UBE2D3, UBE2L3, UBE2N, UBE2NL, UGCG, UGP2, UNC5B, UROD, USO1, USP6, UVSSA, VCAN,
VCL, VEGFA, VLDLR, VSNL1, WASF2, WDR37, WDR72, WIPF2, WSB1, XDH, XIAP, YPEL5, YY1, ZBED2, ZBTB33, ZBTB35, ZBTB7A, ZDHHC4, ZFAND2A, ZFTRAF1, ZG16B, ZHX2, ZMIZ1, ZMYND8, ZNF207,
ZNF226, ZNF24, ZNF292, ZNF33A, ZNF395, ZNF44, ZNF451, ZNF496, ZNF512B, ZNF580, ZNF587, ZNF680, ZNF703, ZNF91, ZRANB2
